Phenotype: Abnormal parotid gland morphology
Species: Homo sapiens
Database: Human Phenotype Ontology gene annotations
Description: Any abnormality of the parotid glands, which are the salivary glands that are located in the subcutaneous tissues of the face overlying the mandibular ramus and anterior and inferior to the external ear.
Identifier: HP:0000197
Synonyms: Abnormality of parotid gland; Anomaly of the parotid gland
Parent terms: is a Abnormal salivary gland morphology
Child terms with annotated genes: Absence of Stensen duct (2); Aplasia of the parotid gland (1); Enlargement of parotid gland (5); Parotitis (6)

Genes with this phenotype in their diseases (1):
- TCOF1 (treacle ribosome biogenesis factor 1): Treacher Collins syndrome 1 (OMIM:154500)

Further genes annotated to more specific terms (11):
- FGFR2 (fibroblast growth factor receptor 2)
- PIK3CA (phosphatidylinositol-4,5-bisphosphate 3-kinase catalytic subunit alpha)
- CXCR4 (C-X-C motif chemokine receptor 4)
- GUK1 (guanylate kinase 1)
- TP63 (tumor protein p63)
- LYN (LYN proto-oncogene, Src family tyrosine kinase)
- HLA-DRB1 (major histocompatibility complex, class II, DR beta 1)
- ATP2A2 (ATPase sarcoplasmic/endoplasmic reticulum Ca2+ transporting 2)
- SHARPIN (SHANK associated RH domain interactor)
- BTNL2 (butyrophilin like 2)
- PSMB8 (proteasome 20S subunit beta 8)
